Organism: Caenorhabditis elegans
Source: WormBase anatomy annotations

Genes expressed here (36):
- bas-1 (Aromatic-L-amino-acid decarboxylase): uncertain, WBPaper00024422
- unc-103 (Cyclic nucleotide-binding domain-containing protein;Potassium voltage-gated channel unc-103): uncertain, WBPaper00027020
- mec-6 (Mechanosensory abnormality protein 6): WBPaper00005591
- ldb-1 (LIM domain-binding protein 1;LIM interaction domain-containing protein): WBPaper00004360
- che-2 (WD_REPEATS_REGION domain-containing protein): WBPaper00003761
- stam-1 (Signal transducing adapter molecule 1): WBPaper00030801
- unc-18 (Acetylcholine regulator unc-18): uncertain, WBPaper00028400
- eat-20 (Abnormal pharyngeal pumping eat-20): WBPaper00003907
- mab-3 (Protein male abnormal 3): WBPaper00004324
- arl-6 (ADP-ribosylation factor-like protein 6): WBPaper00024444
- atp-2 (ATP synthase subunit beta, mitochondrial): WBPaper00024944
- ida-1 (Receptor-type tyrosine-protein phosphatase-like ida-1): WBPaper00004433
- nhr-22 (Nuclear hormone receptor family member nhr-22): uncertain, WBPaper00006194
- egl-2 (Potassium voltage-gated channel protein eag): uncertain, WBPaper00003771
- nphp-4 (uncharacterized protein): WBPaper00025076
- chn-1 (E3 ubiquitin-protein ligase CHIP): uncertain, WBPaper00006537
- lov-1 (Location of vulva defective 1): WBPaper00003680; WBPaper00024944
- mab-20 (Semaphorin-2A): WBPaper00003939
- osm-9 (Ion transport domain-containing protein): WBPaper00031243
- bbs-5 (BBSome complex member bbs-5): WBPaper00013451
- flp-17 (FMRF-Like Peptide): WBPaper00006506 | uncertain, WBPaper00024197
- pkd-2 (Polycystin-2): WBPaper00003680; WBPaper00004854; WBPaper00024944; 3 more
- flp-5 (GAKFIRF-amide): WBPaper00006506 | uncertain, WBPaper00024197
- ins-2 (putative insulin-like peptide beta-type 2): WBPaper00004623
- klp-6 (Kinesin-like protein): WBPaper00025021
- rcan-1 (Calcipressin-like protein): uncertain, WBPaper00005829
- hsp-43 (SHSP domain-containing protein): uncertain, WBPaper00004387
- cwp-5 (Coexpressed With Polycystins): WBPaper00036024
- flp-12 (FMRF-Like Peptide): uncertain, WBPaper00024197
- eff-1 (Protein kinase domain-containing protein): uncertain, WBPaper00005122
- arl-13 (ADP-ribosylation factor-like protein 13B): WBPaper00024444
- unc-130 (Forkhead box protein unc-130): WBPaper00004380
- sop-3 (Mediator complex subunit 1;Mediator of RNA polymerase II transcription subunit 1.1): WBPaper00004616
- osm-5 (Intraflagellar transport protein 88 homolog): WBPaper00004603
- nphp-1 (Nephrocystin-1-like protein): WBPaper00025076
- che-13 (Intraflagellar transport protein che-13): WBPaper00005786

Genes expressed here: WBPaper00024175 (4):
- bbs-1 (BBSome complex member BBS1)
- bbs-2 (BBSome complex member bbs-2)
- bbs-8 (Tetratricopeptide repeat protein 8)
- osm-12 (BBSome complex member bbs-7)

Genes expressed here: uncertain, WBPaper00013489 (13):
AH6.3, aptf-4, ceh-48, ces-2, cwp-1, cwp-2, cwp-3, cwp-4, egl-46, hlh-10, srw-140, tbb-4, twk-9

Structure: R1BR
Post-embryonic cell of pedigree V5R.pppppapa, male sensory rays, neuron, darkly staining tip, open to outside.
Identifier: WBbt:0004046
Synonyms: V5R.pppppapa
Parent terms: is a post-embryonic cell; is a R1B; part of ray 1 right
